Gene set: LINC01456
Species: Homo sapiens
Database: Enrichr library lncHUB lncRNA Co-Expression
Set type: genes whose expression correlates most with the named gene across public RNA-seq samples
Resource: https://amp.pharm.mssm.edu/lnchub/

Genes (100):
RBM4, H2BW2, MEX3A, BANF1, OR56A5, MRPL11, OTUB1, MAGOH, RPS27A, SF3B6, DEFB126, KCTD1, VPS72, RPL35A, MEIS1, H2BW1, AGBL5, RBM14-RBM4, BCAM, SPINDOC, TPRKB, POLR2H, RCN2, ARHGEF19, NXT1,
IGSF9, UBE2C, DGUOK, SNRPB, FAM90A1, ZNF503, TIMMDC1, RBM38, TEAD2, PRSS21, H1-10, MACROH2A2, GARIN5A, OST4, ZNRD2, TRIM17, RPP21, MIX23, TRIM39-RPP21, RPP38, NR2F6, KLHL14, SNRPC, C12orf56, SAMD1,
ISYNA1, WT1, CKS1B, RFXANK, TARBP2, SVBP, RNF7, XXYLT1, ERI3, DAPL1, ANKRD65, PPIH, TROAP, CBY2, EHMT2, SAMD10, BTF3L4, GJB7, DNMT3A, NCBP2AS2, PAIP1, ZNF738, ALG1L1P, RPL39L, TMEM216,
PRCC, GPR156, RPL37, C2orf68, LYPD6B, TCF15, TIMCC, METTL5, USP39, MRPL47, DUSP11, RPS10, RANBP1, MRPL3, USP21, TMEM69, XCL1, MLF1, DPY30, SOX12, FOXO6, LSM2, TGIF2, UBE2J2, YDJC
